Relations of Homo sapiens DPAGT1 in MSigDB transcription factor motif sets, through Pathway Commons

DPAGT1 has its expression controlled by MAX; MAZ; MIF; MYC; RFX1; SP1; YY1.